# decreased cell population growth at low temperature (part 2 of 2)

Organism: Schizosaccharomyces pombe
Source: PomBase single-locus phenotype annotations

A vegetative cell population growth phenotype in which cell growth is decreased relative to normal at a low temperature.

Genes whose perturbation gives this phenotype, continued:
- hst4: hst4delta (deletion, cell growth assay) PMID:17446861
- dss1: dss1delta (deletion, cell growth assay) PMID:10373512
- ppa2: ppa2-cs (amino_acid_mutation, Not assayed or wild type, cell growth assay) PMID:2170029
- cek1 (serine/threonine protein kinase Cek1): cek1delta (deletion, cell growth assay) PMID:15821139
- vps17: vps17delta (deletion, cell growth assay) PMID:37787768
- pxl1: pxl1delta (deletion, cell growth assay) PMID:37787768
- xap5 (splicing factor, xap-5-like protein): xap5delta (deletion, cell growth assay) PMID:37787768
- pex12 (ubiquitin-protein ligase E3): pex12delta (deletion, cell growth assay) PMID:37787768
- SPOM_SPBC12D12.05C: SPBC12D12.05cdelta (deletion, cell growth assay) PMID:37787768; SPBC12D12.05cdelta (deletion, cell growth assay) PMID:27168121
- ubx2: ubx2delta (deletion, cell growth assay) PMID:37787768
- wee1: wee1delta (deletion, cell growth assay) PMID:15821139
- emc3: emc3delta (deletion, cell growth assay) PMID:40124504
- mpn1: mpn1delta (deletion, cell growth assay) PMID:37787768; mpn1delta (deletion, cell growth assay) PMID:23022480; mpn1-MUT (amino_acid_mutation, Overexpression, cell growth assay) PMID:23022480
- pvg2: pvg2delta (deletion, cell growth assay) PMID:37787768
- ept1 (CDP-alcohol phosphatidyltransferase class-I family protein): ept1delta (deletion, cell growth assay) PMID:37787768
- rbd2: rbd2delta (deletion, cell growth assay) PMID:37787768
- naa38: naa38delta (deletion, cell growth assay) PMID:37787768
- oca8: oca8delta (deletion, cell growth assay) PMID:37787768
- rsv1: rsv1delta (deletion, cell growth assay) PMID:28342076
- mag2: mag2delta (deletion, cell growth assay) PMID:37787768
- SPOM_SPBPB10D8.07C: ssu4delta (deletion, cell growth assay) PMID:37787768
- ani1: ani1delta (deletion, cell growth assay) PMID:37787768
- asp1: asp1(1-790) (partial_amino_acid_deletion, Not assayed or wild type, cell growth assay) PMID:33010152; asp1-R396H (amino_acid_mutation, Not assayed or wild type, cell growth assay) PMID:33010152; asp1-R400H (amino_acid_mutation, Not assayed or wild type, cell growth assay) PMID:33010152; 8 more
- spn4: spn4delta (deletion, cell growth assay) PMID:37787768
- pxa1 (PXA domain protein Pxa1): pxa1delta (deletion, cell growth assay) PMID:37787768
- meu10: meu10delta (deletion, cell growth assay) PMID:37787768
- hob3: hob3delta (deletion, cell growth assay) PMID:37787768
- cdt2: cdt2delta (deletion, cell growth assay) PMID:12871901; cdt2-M1 (partial_amino_acid_deletion, cell growth assay) PMID:12871901
- liz1: liz1delta (deletion, cell growth assay) PMID:37787768
- dbr1: dbr1delta (deletion, cell growth assay) PMID:9001235
- taz1: taz1delta (deletion, cell growth assay) PMID:25398909
- mrh5: mrh5delta (deletion, cell growth assay) PMID:37787768
- swi6: swi6::his1 (disruption, Not assayed or wild type, cell growth assay) PMID:8937982
- pmt3 (small ubiquitin-like modifier pmt3): pmt3delta (deletion, cell growth assay) PMID:37787768
- hpz2: hpz2delta (deletion, cell growth assay) PMID:37787768
- dom34: dom34delta (deletion, cell growth assay) PMID:37787768
- kin1: kin1delta (deletion, cell growth assay) PMID:37787768
- usp102: usp102delta (deletion, cell growth assay) PMID:37787768
- tah18: tah18delta (deletion, cell growth assay) PMID:37787768
- edc1: edc1delta (deletion, cell growth assay) PMID:27168121
- SPOM_SPAC4C5.03 (multispanning membrane protein, CTNS/PQ domain protein): SPAC4C5.03delta (deletion, cell growth assay) PMID:37787768
- hem13: hem13-1 (amino_acid_mutation, Not assayed or wild type, cell growth assay) PMID:28893786; hem13-1 (amino_acid_mutation, Overexpression, cell growth assay) PMID:28377506
- srp1: srp1::ura4 (disruption, Null, cell growth assay) PMID:9421507
- ppr10: ppr10delta (deletion, cell growth assay) PMID:37787768
- srp54: srp54-R194A,H195A (amino_acid_mutation, Not assayed or wild type, cell growth assay) PMID:10079327; srp54-R194H (amino_acid_mutation, Not assayed or wild type, cell growth assay) PMID:7969124; srp54-G407I (amino_acid_mutation, Not assayed or wild type, cell growth assay) PMID:10079327; 2 more
- red1: red1delta (deletion, cell growth assay) PMID:23980030; red1delta (deletion, cell growth assay) PMID:36002457; red1delta (deletion, cell growth assay) PMID:29424342; 4 more
- otu2: otu2delta (deletion, cell growth assay) PMID:37787768
- sin1: sin1delta (deletion, cell growth assay) PMID:19417002
- ksp1: ksp1delta (deletion, cell growth assay) PMID:15821139
- ime4: ime4delta (deletion, cell growth assay) PMID:37787768
- cid14: cid14delta (deletion, cell growth assay) PMID:20129053
- tip1: tip1delta (deletion, cell growth assay) PMID:37787768
- erg4: erg4delta (deletion, cell growth assay) PMID:1320960
- pvg5: pvg5delta (deletion, cell growth assay) PMID:37787768
- ilv3: ilv3delta (deletion, cell growth assay) PMID:37787768
- yta12: yta12delta (deletion, cell growth assay) PMID:37787768
- ltv1: ltv1delta (deletion, cell growth assay) PMID:37787768
- tfg3: tfg3delta (deletion, cell growth assay) PMID:18622392
- cdk11: cdk11delta (deletion, cell growth assay) PMID:15821139
- rpl1502: rpl1502delta (deletion, cell growth assay) PMID:37787768
- rad51: rad51delta (deletion, cell growth assay) PMID:37787768
- rnh1: rnh1delta (deletion, cell growth assay) PMID:37787768
- plp1: plp1delta (deletion, cell growth assay) PMID:37787768
- flx1: flx1delta (deletion, cell growth assay) PMID:37787768
- puf4: puf4delta (deletion, cell growth assay) PMID:37787768
- eaf7: eaf7delta (deletion, cell growth assay) PMID:37787768
- mme1: mme1delta (deletion, cell growth assay) PMID:37787768
- snf59: snf59delta (deletion, cell growth assay) PMID:18622392
- toe1: toe1delta (deletion, cell growth assay) PMID:37787768
- gem1: gem1delta (deletion, cell growth assay) PMID:37787768
- pas4: pas4delta (deletion, cell growth assay) PMID:37787768
- rps1502: rps1502delta (deletion, cell growth assay) PMID:37787768
- exo2: exo2delta (deletion, cell growth assay) PMID:8781170
- snu1: snu1-U3C (nucleotide_mutation, Not assayed or wild type, cell growth assay) PMID:8665408; snu1-A1C (nucleotide_mutation, Not assayed or wild type, cell growth assay) PMID:8665408; snu1-A1G (nucleotide_mutation, Not assayed or wild type, cell growth assay) PMID:8665408
- pho7: pho7-R326A,R331A (amino_acid_mutation, Not assayed or wild type, cell growth assay) PMID:28811350; pho7delta (deletion, cell growth assay) PMID:28811350; pho7delta (deletion, cell growth assay) PMID:36779416; 5 more
- tma22: tma22delta (deletion, cell growth assay) PMID:37787768
- css1: css1delta (deletion, cell growth assay) PMID:37787768
- cox9: cox9delta (deletion, cell growth assay) PMID:37787768
- pck2: pck2delta (deletion, cell growth assay) PMID:15821139
- rnc1: rnc1delta (deletion, cell growth assay) PMID:37787768
- izh3: izh3delta (deletion, cell growth assay) PMID:37787768
- nup124: nup124delta (deletion, cell growth assay) PMID:37787768
- cdk9: cdk9deltaC (partial_amino_acid_deletion, Not assayed or wild type, cell growth assay) PMID:22508988; cdk9-T212A (amino_acid_mutation, Not assayed or wild type, cell growth assay) PMID:22508988
- atf1: atf1::ura4 (disruption, cell growth assay) PMID:9135083; atf1delta (deletion, cell growth assay) PMID:10348908; atf1delta (deletion, cell growth assay) PMID:8557039
- rps1002: rps1002delta (deletion, cell growth assay) PMID:37787768
- ppk27: ppk27delta (deletion, cell growth assay) PMID:15821139
- plc1: plc1delta (deletion, cell growth assay) PMID:37787768
- plb3: plb3delta (deletion, cell growth assay) PMID:37787768
- tal1: tal1delta (deletion, cell growth assay) PMID:37787768
- prt1: prt1delta (deletion, cell growth assay) PMID:37787768
- dis2: dis2delta (deletion, cell growth assay) PMID:37787768; dis2-11 (amino_acid_mutation, Not assayed or wild type, cell growth assay) PMID:12376568; dis2-11 (amino_acid_mutation, Not assayed or wild type, cell growth assay) PMID:2170029
- dsc1 (ubiquitin-protein ligase E3): dsc1delta (deletion, cell growth assay) PMID:37787768
- ies2: ies2delta (deletion, cell growth assay) PMID:37787768
- eos1: eos1delta (deletion, cell growth assay) PMID:37787768
- lkh1: lkh1delta (deletion, cell growth assay) PMID:15821139
- pnk1: pnk1delta (deletion, cell growth assay) PMID:37787768
- bst1: bst1delta (deletion, cell growth assay) PMID:37787768
- prz1 (calcineurin-responsive transcription factor Prz1): prz1delta (deletion, cell growth assay) PMID:37787768
- rbd4: rbd4delta (deletion, cell growth assay) PMID:37787768
- hip3: hip3delta (deletion, cell growth assay) PMID:37787768
- cph1: cph1delta (deletion, cell growth assay) PMID:37787768
- rpl1702: rpl1702delta (deletion, cell growth assay) PMID:37787768
- chk1: chk1delta (deletion, cell growth assay) PMID:24586893
- ppr8: ppr8delta (deletion, cell growth assay) PMID:37787768
- rps1602: rps1602delta (deletion, cell growth assay) PMID:37787768
- vps38: vps38delta (deletion, cell growth assay) PMID:37787768
- rpb9: rpb9-75-113 (partial_amino_acid_deletion, Not assayed or wild type, cell growth assay) PMID:33775921; rpb9-1-32 (partial_amino_acid_deletion, Not assayed or wild type, cell growth assay) PMID:33775921; rpb9delta (deletion, cell growth assay) PMID:33775921; 1 more
- rep2 (transcriptional activator MBF subunit Rep2): rep2delta (deletion, cell growth assay) PMID:37787768; rep2delta (deletion, cell growth assay) PMID:7588609
- for3: for3delta (deletion, cell growth assay) PMID:37787768
- png1 (chromatin modification-related protein): png1delta (deletion, cell growth assay) PMID:37787768
- sif2: sif2delta (deletion, cell growth assay) PMID:37787768
- pex3: pex3delta (deletion, cell growth assay) PMID:37787768
- SPOM_SPBC1709.03: vps3844delta (deletion, cell growth assay) PMID:39477503
- cyc1: cyc1delta (deletion, cell growth assay) PMID:37787768
- pom1: pom1delta (deletion, cell growth assay) PMID:15821139
- sec67: sec67delta (deletion, cell growth assay) PMID:37787768
- gmh4: gmh4delta (deletion, cell growth assay) PMID:37787768
- rps1101: rps1101delta (deletion, cell growth assay) PMID:37787768
- rsc4: rsc4delta (deletion, cell growth assay) PMID:18622392
- psg2: psg2delta (deletion, cell growth assay) PMID:37787768
- myp2: myp2delta (deletion, cell growth assay) PMID:37787768
- spc19: spc19delta (deletion, cell growth assay) PMID:37787768
- lon1: lon1delta (deletion, cell growth assay) PMID:37787768
- caf1: caf1delta (deletion, cell growth assay) PMID:37787768; caf1delta (deletion, cell growth assay) PMID:25375137
- rps402: rps402delta (deletion, cell growth assay) PMID:37787768
- elp3: elp3delta (deletion, cell growth assay) PMID:37787768
- elc1: elc1delta (deletion, cell growth assay) PMID:37787768
- SPOM_SPAC9G1.08C: phi1delta (deletion, cell growth assay) PMID:37787768
- bis1: bis1delta (deletion, cell growth assay) PMID:37787768
- pof15: pof15delta (deletion, cell growth assay) PMID:37787768
- SPOM_SPBC27B12.07: SPBC27B12.07delta (deletion, cell growth assay) PMID:37787768
- snf5: snf5delta (deletion, cell growth assay) PMID:18622392
- med18: med18delta (deletion, cell growth assay) PMID:37787768
- rav1: rav1delta (deletion, cell growth assay) PMID:37787768
- SPOM_SPBC1604.03C (uncharacterized protein): SPBC1604.03cdelta (deletion, cell growth assay) PMID:37787768
- rpl4301: rpl4301delta (deletion, cell growth assay) PMID:37787768
- rex1: rex1delta (deletion, cell growth assay) PMID:37787768
- pex14: pex14delta (deletion, cell growth assay) PMID:37787768
- pab1: pab1::ura4+ (disruption, Not assayed or wild type, cell growth assay) PMID:9078365
- duc1: duc1delta (deletion, cell growth assay) PMID:37787768
- inh1: inh1delta (deletion, cell growth assay) PMID:37787768
- pmd1: pmd1delta (deletion, cell growth assay) PMID:37787768
- his1: his1delta (deletion, cell growth assay) PMID:37787768
- utp16: utp16delta (deletion, cell growth assay) PMID:37787768
- SPOM_SPAC2C4.09: SPAC2C4.09delta (deletion, cell growth assay) PMID:37787768
- uge1: uge1delta (deletion, cell growth assay) PMID:37787768
- swd22: swd22delta (deletion, cell growth assay) PMID:33010152; swd22delta (deletion, cell growth assay) PMID:31269446; swd22delta (deletion, cell growth assay) PMID:41974504
- ckk2: ckk2delta (deletion, cell growth assay) PMID:37787768; ckk2delta (deletion, cell growth assay) PMID:15821139
- SPOM_SPAC186.07C: SPAC186.07cdelta (deletion, cell growth assay) PMID:37787768
- sec6102 (translocon subunit Sec61-like protein): ssh1delta (deletion, cell growth assay) PMID:37787768
- SPOM_SPCC16C4.04: pex26delta (deletion, cell growth assay) PMID:37787768
- pos5: pos5delta (deletion, cell growth assay) PMID:37787768
- prw1: prw1delta (deletion, cell growth assay) PMID:37787768
- nrm1: nrm1delta (deletion, cell growth assay) PMID:37787768
- ubp8: ubp8delta (deletion, cell growth assay) PMID:37787768
- csn2: csn2delta (deletion, cell growth assay) PMID:37787768
- rps1701: rps1701delta (deletion, cell growth assay) PMID:37787768
- svf1: svf1delta (deletion, cell growth assay) PMID:37787768
- ppn1: ppn1delta (deletion, cell growth assay) PMID:33010152; ppn1delta (deletion, cell growth assay) PMID:41974504
- alg3: alg3delta (deletion, cell growth assay) PMID:37787768; alg3delta (deletion, cell growth assay) PMID:27168121
- trx2 (thioredoxin Trx2): trx2delta (deletion, cell growth assay) PMID:37787768
- dbp3: dbp3delta (deletion, cell growth assay) PMID:37787768
- cdc2: cdc2-A21 (amino_acid_mutation, Not assayed or wild type, cell growth assay) PMID:11711540
- ask1: ask1delta (deletion, cell growth assay) PMID:37787768
- gto1: gto1delta (deletion, cell growth assay) PMID:37787768
- rpl1201: rpl1201delta (deletion, cell growth assay) PMID:37787768
- atp11: atp11delta (deletion, cell growth assay) PMID:37787768
- pof3: pof3delta (deletion, cell growth assay) PMID:37787768
- rrp6: rrp6delta (deletion, cell growth assay) PMID:20129053
- atp3: atp3delta (deletion, cell growth assay) PMID:37787768
- agn1: agn1delta (deletion, cell growth assay) PMID:37787768
- sde2: sde2delta (deletion, cell growth assay) PMID:37787768
- atp4: atp4delta (deletion, cell growth assay) PMID:37787768
- mrs2: mrs2delta (deletion, cell growth assay) PMID:37787768
- nup61: nup61delta (deletion, cell growth assay) PMID:37787768
- sal3: sal3delta (deletion, cell growth assay) PMID:37787768
- ssn6: ssn6delta (deletion, cell growth assay) PMID:37787768
- mbx1: mbx1delta (deletion, cell growth assay) PMID:37787768
- rpl4302: rpl4302delta (deletion, cell growth assay) PMID:37787768
- fkh2: fkh2delta (deletion, cell growth assay) PMID:15302827
- pex6: pex6delta (deletion, cell growth assay) PMID:37787768
- mfc1: mfc1delta (deletion, cell growth assay) PMID:37787768
- ypa1: ypa1delta (deletion, cell growth assay) PMID:37787768
- srp40: srp40delta (deletion, cell growth assay) PMID:37787768
- gyp7 (GTPase-activating protein Gyp7): gyp7delta (deletion, cell growth assay) PMID:37787768
- yox1: yox1delta (deletion, cell growth assay) PMID:37787768
- spt6: spt6delta (deletion, cell growth assay) PMID:37787768
- SPOM_SPBC1105.01: SPBC1105.01delta (deletion, cell growth assay) PMID:37787768
- clr4: clr4-S5 (unknown, Not assayed or wild type, cell growth assay) PMID:8937982
- rnp24 (RNA-binding protein Rnp24): rnp24delta (deletion, cell growth assay) PMID:37787768
- arc3: arc3+ (wild_type, Knockdown, cell growth assay) PMID:21449051
- csk1: csk1delta (deletion, cell growth assay) PMID:15821139; csk1-N284K,R285W,A286G (amino_acid_mutation, Not assayed or wild type, cell growth assay) PMID:34967420
- med13: med13delta (deletion, cell growth assay) PMID:37787768
- alg12: alg12delta (deletion, cell growth assay) PMID:37787768
- sol1: sol1delta (deletion, cell growth assay) PMID:18622392
- slu7: slu7-2 (amino_acid_mutation, Not assayed or wild type, cell growth assay) PMID:23754748
- uba2: uba2delta (deletion, cell growth assay) PMID:37787768
- ies6: ies6delta (deletion, cell growth assay) PMID:37787768
- fio1: fio1delta (deletion, cell growth assay) PMID:37787768
- SPOM_SPBC1861.05 (carbohydrate kinase): SPBC1861.05delta (deletion, cell growth assay) PMID:37787768
- SPOM_SPBC1703.13C: mir1delta (deletion, cell growth assay) PMID:37787768
- fis1: fis1delta (deletion, cell growth assay) PMID:37787768
- rpl901: rpl901delta (deletion, cell growth assay) PMID:37787768
- snf21: snf21-4 (amino_acid_mutation, Not assayed or wild type, cell growth assay) PMID:19168987
- rik1: rik1::LEU2 (disruption, Null, cell growth assay) PMID:8937982
- emc5: emc5delta (deletion, cell growth assay) PMID:27168121; emc5delta (deletion, cell growth assay) PMID:40124504
- gsk31: gsk31delta (deletion, cell growth assay) PMID:37787768
- rnf170: rnf170delta (deletion, cell growth assay) PMID:37787768
- git1 (C2 domain protein Git1): git1delta (deletion, cell growth assay) PMID:37787768
- ski2 (Ski complex RNA helicase Ski2): ski2delta (deletion, cell growth assay) PMID:37787768
- ipk1: ipk1delta (deletion, cell growth assay) PMID:37787768
- nop16: nop16delta (deletion, cell growth assay) PMID:37787768
- asl1: asl1delta (deletion, cell growth assay) PMID:37787768
- snf30: snf30delta (deletion, cell growth assay) PMID:18622392
- sti1: sti1delta (deletion, cell growth assay) PMID:37787768
- rpa12: rpa12delta (deletion, cell growth assay) PMID:37787768
- rpm2: rpm2delta (deletion, cell growth assay) PMID:18304578
- ppk18: ppk18delta (deletion, cell growth assay) PMID:15821139
- phb1 (prohibitin Phb1): phb1delta (deletion, cell growth assay) PMID:37787768
- SPOM_SPBC18E5.10: SPBC18E5.10delta (deletion, cell growth assay) PMID:37787768
- SPOM_SPCC825.01: SPCC825.01delta (deletion, cell growth assay) PMID:37787768
- rad55: rad55delta (deletion, cell growth assay) PMID:10430583
- plb1: plb1delta (deletion, cell growth assay) PMID:12715160
- rud3: rud3delta (deletion, cell growth assay) PMID:37787768
- hhy1: hhy1delta (deletion, cell growth assay) PMID:37787768
- rlc1: rlc1delta (deletion, cell growth assay) PMID:37787768
- SPOM_SPAC27E2.01: SPAC27E2.01delta (deletion, cell growth assay) PMID:37787768
- mtg1: mtg1delta (deletion, cell growth assay) PMID:37787768
- dcr1: dcr1delta (deletion, cell growth assay) PMID:12482946
- jac1: jac1delta (deletion, cell growth assay) PMID:37787768
- mmd1: mmd1-1 (amino_acid_mutation, Not assayed or wild type, cell growth assay) PMID:14767070
- gar2: gar2delta (deletion, cell growth assay) PMID:25375137
- pck1: pck1delta (deletion, cell growth assay) PMID:37787768; pck1delta (deletion, cell growth assay) PMID:15821139
- ole1: ole1+ (wild_type, Knockdown, cell growth assay) PMID:42562571
- iec1: iec1delta (deletion, cell growth assay) PMID:37787768

Further genes annotated to more specific terms (2):
- klp5 (kinesin-8 family plus-end directed microtubule motor Klp5)
- klp6 (kinesin-8 family plus-end directed microtubule motor Klp6)

Identifier: FYPO:0000080
Synonyms: decreased vegetative cell population growth at low temperature; sensitive to cold during vegetative growth
Parent terms: is a decreased vegetative cell population growth
Child terms with annotated genes: sensitive to cold shock (3)
